negative regulation of CD4-positive, alpha-beta T cell costimulation
Macaca mulatta, Gene Ontology annotations

Any process that stops, prevents or reduces the frequency, rate or extent of CD4-positive, alpha-beta T cell costimulation.

Identifier: GO:1900280
Synonyms: down regulation of CD4-positive, alpha beta T cell costimulation; down-regulation of CD4-positive, alpha beta T cell costimulation; downregulation of CD4-positive, alpha beta T cell costimulation; negative regulation of CD4-positive, alpha beta T cell costimulation
Parent terms: is a regulation of CD4-positive, alpha-beta T cell costimulation; is a negative regulation of T cell costimulation
Regulates: negatively regulates CD4-positive, alpha-beta T cell costimulation
Aspect: biological process
Evidence codes: IEA electronic annotation

Genes annotated directly (1):
- CD160 (CD160 molecule): involved in, IEA
